Organism: Homo sapiens
Source: CellMarker 2.0
Tissue: Superior frontal gyrus
Condition: normal

Marker genes (16):
- APOE (apolipoprotein E): experiment (PMID 33432193)
- AXL (AXL receptor tyrosine kinase): experiment (PMID 33432193)
- B2M (beta-2-microglobulin): experiment (PMID 33432193)
- CD33 (CD33 molecule): experiment (PMID 33432193)
- CD74 (CD74 molecule): experiment (PMID 33432193)
- CD9 (CD9 molecule): experiment (PMID 33432193)
- CSF1 (colony stimulating factor 1): experiment (PMID 33432193)
- CST7 (cystatin F): experiment (PMID 33432193)
- CX3CR1 (C-X3-C motif chemokine receptor 1): experiment (PMID 33432193)
- ITGAX (integrin subunit alpha X): experiment (PMID 33432193)
- LPL (lipoprotein lipase): experiment (PMID 33432193)
- P2RY12 (purinergic receptor P2Y12): experiment (PMID 33432193)
- SPP1 (secreted phosphoprotein 1): experiment (PMID 33432193)
- TMEM119 (transmembrane protein 119): experiment (PMID 33432193)
- TREM2 (triggering receptor expressed on myeloid cells 2): experiment (PMID 33432193)
- TYROBP (transmembrane immune signaling adaptor TYROBP): experiment (PMID 33432193)

Cell type: Microglial cell, Superior frontal gyrus
Cell Ontology: CL:0000129
Papers: Molecular characterization of selectively vulnerable neurons in Alzheimer's disease. Nature neuroscience 2021 (PMID 33432193)
